colon lamina propria
Mus musculus, Alliance of Genome Resources curated wild-type expression

Identifier: EMAPA:27395
Parent terms: is a large intestine lamina propria; part of colon mucosa
Aspect: anatomical structure

Genes expressed here (2):
- Hnf4g (hepatocyte nuclear factor 4, gamma): (TS28, immunohistochemistry) PMID:10786614
- Adamts15 (ADAM metallopeptidase with thrombospondin type 1 motif 15): (TS28, immunohistochemistry) PMID:24220035
